Transcription factor: BATF2 (basic leucine zipper ATF-like transcription factor 2)
Species: Homo sapiens
Database: ChEA3 tissue library, pancreas
Content: genes co-expressed with the factor in samples of this tissue

Co-expressed genes (300):
MX1, OAS3, OAS2, IFI35, OAS1, TRIM14, HELZ2, SLC15A3, PARP12, ZNFX1, DHX58, IFITM2, ISG15, UBE2L6, IFITM3, PSMB9, USP18, IKBKE, PARP14, PML, MX2, IRF7, HLA-F, UNC13D, IFIT1,
TRIM26, IL15RA, TRIM21, ITGB2, IRF1, MLKL, DTX2, CMPK2, LGALS3BP, EHD1, SAMD9L, ETV7, HLA-K, RIGI, ALDH3B1, IFI44, LAMP3, LGALS9, IRF9, TRANK1, BAK1, EFHD2, PARP3, IFIT3, ADGRE5,
LY6E, PARP9, SECTM1, VSIR, ARFRP1, RPS6KA4, TEDC1, TAPBP, GRK2, SP110, SAMHD1, IFITM9P, ITGA3, TAP1, FMNL1, ADAM8, BTN3A3, TKFC, ADAMTSL4, LAP3, EHD2, MYO1C, C19orf33, PARP10, IFI44L,
PPP1R18, CORO1B, PLCB3, SHISA5, HLA-E, RARG, ADAM15, INF2, TTC7A, OASL, BTN3A1, OGFR, IFITM1, CD74, GSDMD, DENND3, GMIP, JADE2, CAPG, CAPN1, RHOF, MYD88, SIPA1, CHMP1A, MAP3K11,
ITPK1, DGKZ, SBNO2, ARHGAP45, CCDC9B, SAMD9, IFI27, MYO18A, IFI16, PSG1, TYMP, FLOT2, MROH6, CAPNS1, RIPOR1, PSG10P, BCL9L, SFN, RNF31, STAT1, SF3A2, FKBP8, RGS19, NLRC5, SELPLG,
ARHGAP23, SAMD10, XXBAC-BPG246D15.9, CDC42EP2, GBP4, IFIH1, SH2B2, HCG4B, ARHGAP27, HLA-DRA, PROSER2, IRF5, NLRX1, PTPN1, ZNF341, PSMB8, HLA-J, NFKB2, FADS3, TRIM34, RIN3, MGLL, LPCAT4, LRFN4, CLPTM1L,
HLA-DRB1, ZBP1, EIF2AK2, UNC93B1, TNNC1, RARA, LATS2, CDA, SH3BP1, HSH2D, DDX60L, IL4I1, RNF166, CYTH3, RUFY4, ATF6B, CRIP1, VAC14, CTDSP1, ATP2A1, GAS6, PEAR1, PLEK2, CCDC102A, ACTMAP,
RNPEPL1, ATG2A, SNX8, PSG7, CSK, MAD1L1, SFXN3, RGS14, GNA15, FAM111A, IQGAP3, GPR137, CBLN3, TMEM139, ANKRD2, IFITM4P, APOBR, SLC2A4RG, NADK, HLA-C, EHMT2, DNASE1L2, ZYX, TLDC2, LASP1,
C11orf68, BATF, SHFL, TRIM47, B3GNT3, ZC3H18, MVD, VAV1, HLA-DPA1, SHC1, IQSEC2, IDO1, AC011816.1, MAPK3, RRAS, NAPRT, RPS6KA1, APOL3, ADAMTSL5, SP100, RP4-725G10.3, EZR, MISP, EHBP1L1, PSORS1C1,
ZNF574, PKP3, LAG3, PRR5L, CDK2AP2, CEP250, RFX5, TSC22D4, IGLJ2, MARK2, NR1H3, ITGB7, ACY3, IGHV3-23, SCO2, PPP1R9B, DTX3L, SART1, TAP2, CNPPD1, MMEL1, PRPF6, LPAR5, HLA-B, CDC25B,
FOXQ1, SH3GL1, PKN1, NUP62, STING1, ALDH16A1, PAQR4, GIPC1, GBP1, TRIP6, BST2, RHBDF2, TMCO4, UPK3BP1, CASP8, RP11-356M20.1, GAS2L1, DEF6, LIMK1, JUP, ISG20, TRIM25, RP11-1166P10.1, TRIP10, PACS1,
TPRA1, PI16, VDR, TRIM65, IGHV1-69-2, PKN3, RBCK1, TPD52L2, CES2, SEPTIN9, FLII, IGHV3-33, LRRC56, TRIM15, KAZALD1, CPNE2, MGAT4B, RTP4, DPP9, HERC6, IGKV3D-7, APOL1, KNOP1P5, MACROD1, GALE
